TMCC1
Homo sapiens, miEAA, NPInter precursor

microRNAs (3):
hsa-mir-107, hsa-mir-6838, hsa-mir-320a
